Organism: Homo sapiens
Source: MSigDB 2026.2.Hs, GO molecular function

Members (37):
- ARRB1 (arrestin beta 1)
- BIRC8 (baculoviral IAP repeat containing 8)
- CAPN2 (calpain 2)
- SPOCK1 (SPARC (osteonectin), cwcv and kazal like domains proteoglycan 1)
- FETUB (fetuin B)
- CST3 (cystatin C)
- PTTG1 (PTTG1 regulator of sister chromatid separation, securin)
- CST9L (cystatin 9 like)
- SERPINB13 (serpin family B member 13)
- LTF (lactotransferrin)
- SERPINB3 (serpin family B member 3)
- SNCA (synuclein alpha)
- CST6 (cystatin E/M)
- NAIP (NLR family apoptosis inhibitory protein)
- CSTB (cystatin B)
- XIAP (X-linked inhibitor of apoptosis)
- HRG (histidine rich glycoprotein)
- BIRC7 (baculoviral IAP repeat containing 7)
- BIRC6 (baculoviral IAP repeat containing 6)
- KNG1 (kininogen 1)
- CSTA (cystatin A)
- CST9LP1 (cystatin 9-like pseudogene 1)
- CST8 (cystatin 8)
- AHSG (alpha 2-HS glycoprotein)
- CARD16 (caspase recruitment domain family member 16)
- CST1 (cystatin SN)
- CST11 (cystatin 11)
- CST2 (cystatin SA)
- CST4 (cystatin S)
- LCN1 (lipocalin 1)
- PTTG3P (pituitary tumor-transforming 3, pseudogene)
- CSN2 (casein beta)
- CSTL1 (cystatin like 1)
- PTTG2 (pituitary tumor-transforming 2)
- CST7 (cystatin F)
- CST5 (cystatin D)
- CAST (calpastatin)

Set: GOMF_CYSTEINE_TYPE_ENDOPEPTIDASE_INHIBITOR_ACTIVITY
cysteine-type endopeptidase inhibitor activity
Exact source: GO:0004869
